ATF6 (activating transcription factor 6)
Homo sapiens, ChEA3 tissue library, ovary

Content: genes co-expressed with the factor in samples of this tissue

Co-expressed genes (300):
RAB3GAP2, LTN1, XPO4, FOXN2, CEP97, EDEM3, STPG2, ITSN2, FOCAD, TPP2, TRIP12, MSH3, VWA8, CRYBG3, DNAJB14, ATP11C, DZIP3, CENPC, CNOT6L, HBS1L, LCA5, LARS1, SLC44A5, LRRC70, PGGT1B,
SENP7, PDS5B, DMXL1, ABHD13, MTMR6, TDRD7, WASHC2A, RP11-111F5.5, TTC21B, ARFGEF1, THADA, WDR36, GORAB, CLASP2, NLGN1, ZBTB41, SUCO, ARMC8, MIER3, TAF1A, PARG, WASHC2C, GTF2IP4, C12orf56, MED23,
MICU2, ANAPC1, C2CD5, TENT5D, PAPOLG, LYST, NOL8, PJA2, ZNF148, KAT2B, TDRD3, SKIC3, TAS2R50, MOSPD2, SMG1P2, MYCBP2, IARS1, VPS13A, SNX13, ELF1, ZNF728, KLRC1, ZNF184, HEATR1, GFPT1,
DYRK4, COPA, FCHO2, OSBPL1A, FHIP2A, OR7A5, CATSPERE, BCKDHB, GDAP2, CARD18, DHX57, FSBP, CRNKL1, IMPA1, PIK3R4, ZC3H14, CNTN5, LRGUK, UBR1, CTNNA3, TRAPPC8, FSIP1, PIKFYVE, CEP120, RP11-157L3.9,
ZNF644, BMS1P16, PIK3CA, EPRS1, SLC10A5, EFL1, HTR1E, ZC3H11A, SYCP2L, DPP8, F8, ZNF658B, ZNG1B, MRPS10P1, ACKR4, SLITRK6, TMEM14EP, RIOX2, TMTC3, NHLH2, ECPAS, SGIP1, TBK1, ARID2, WEE2,
GABPA, RP11-632K20.2, AOX3P, ODAM, ANKRD36, NUP58, SLMAP, NMBR, CH17-260O16.1, AQR, MAP3K19, CTXN2, PSG7, TRAPPC11, BLTP1, HORMAD2, RTTN, C1orf185, DYNC2H1, SBF2, CD200R1, AKAP11, FOXD4L5, LIPJ, ZPBP,
STAU2, ZNF847P, FMO4, ARAP2, SMG1P5, RGS22, PDE4DIP, OR2L13, CDH12P2, FER1L6, NPAT, ANKRA2, AC004980.8, YES1, LRRC7, ANKRD31, MYOZ2, DICER1, ANO4, CTB-78O21.1, STXBP4, AC109829.1, AGTPBP1, ATAD1, MUSK,
ANKFN1, UBE2U, CLEC12A, BP-21264C1.1, PTBP3, CFAP61, SUPT20H, CCDC190, BMS1P10, CALR3, PPP1R36, BBX, ATP2C1, ZZZ3, ULK4, FBXO38, NLRP9, IL26, CIMIP6, SLC9C2, HEATR5B, RAD51AP2, SLCO6A1, ANKRD20A4P, OPN5,
CNTNAP5, NPIPB9, COPB2, DNAI3, SLC5A12, CTAGE1, BPI, ADGRE1, SMG1P3, CLCA3P, BMS1P3, IL19, ZNF658, OR6M1, SPINK5, TMEM225, NXPE4, PDE6C, GHRHR, FAM133A, CASP5, CHIA, DNAH12, ATAD2B, GRXCR2,
CNTNAP3P2, NPIPB6, TNNI3K, ANKRD36C, ZP2, ZNF705EP, ERCC6L2, INTS7, OR13C5, GPRC6A, PSG11, ANKRD20A17P, YIPF7, C18orf63, CFAP141, MROH2B, C1orf105, RP11-848G14.2, TPTE, OBI1, POTEB, RP11-1281K21.1, RP3-401D24.1, RP11-754I20.1, GUCY2F,
DDX4, WDR64, SLFN14, LUZP4, RP11-360D2.1, TRAV12-3, PDC, RP11-758I14.3, ZNF679, KLRB1, AC125634.1, GLYATL1P1, C2orf78, CNTN6, FAM106DP, RICTOR, MS4A12, DNM3, RP11-403I13.4, RP11-440D17.5, GABRR3, CTD-2353N24.1, SMG1P6, OR5AS1, PZP2P,
DEFB109B, TPTE2P1, TMPRSS11F, CTBP2P1, DEFB108B, MYH13, SAXO1, MGAM2, WDR49, CH17-264B6.4, SLC25A31, POTEC, TTC23L, OR8A1, KRT222, SLC26A5, ZMYM2, ODF4, MBD3L3, SUGT1P1, TRIM23, INTS4P1, OR1Q1, ZSWIM2, ENTHD1
